GO term: integrin alphaL-beta2 complex
Species: Macaca mulatta
Database: Gene Ontology annotations
Description: An integrin complex that comprises one alphaL subunit and one beta2 subunit.
Identifier: GO:0034687
Synonyms: alphaL-beta2 integrin complex
Parent terms: is a integrin complex
Aspect: cellular component
Evidence codes: IBA biological aspect of ancestor; IEA electronic annotation

Genes annotated directly (2):
- ITGAL (integrin subunit alpha L): part of, IBA; IEA
- ITGB2 (integrin subunit beta 2): part of, IEA
